Organism: Homo sapiens
Source: Enrichr library GO Cellular Component 2026
Set type: genes annotated to a Gene Ontology cellular component
Resource: http://www.geneontology.org/

Genes (54):
- LSM8 (LSM8 homolog, U6 small nuclear RNA associated)
- LSM2 (LSM2 homolog, U6 small nuclear RNA and mRNA degradation associated)
- SNU13 (small nuclear ribonucleoprotein 13)
- LSM3 (LSM3 homolog, U6 small nuclear RNA and mRNA degradation associated)
- PPIH (peptidylprolyl isomerase H)
- LSM6 (LSM6 homolog, U6 small nuclear RNA and mRNA degradation associated)
- SNRPF (small nuclear ribonucleoprotein polypeptide F)
- PRPF40A (pre-mRNA processing factor 40A)
- SNRPA (small nuclear ribonucleoprotein polypeptide A)
- DDX23 (DEAD-box helicase 23)
- SF3B5 (splicing factor 3b subunit 5)
- LSM5 (LSM5 homolog, U6 small nuclear RNA and mRNA degradation associated)
- SNRNP40 (small nuclear ribonucleoprotein U5 subunit 40)
- SF3A3 (splicing factor 3a subunit 3)
- SNRNP200 (small nuclear ribonucleoprotein U5 subunit 200)
- PRPF4 (pre-mRNA splicing tri-snRNP complex factor PRPF4)
- SART3 (spliceosome associated factor 3, U4/U6 recycling protein)
- SF3A2 (splicing factor 3a subunit 2)
- LSM4 (LSM4 homolog, U6 small nuclear RNA and mRNA degradation associated)
- LSM7 (LSM7 homolog, U6 small nuclear RNA and mRNA degradation associated)
- CD2BP2 (CD2 cytoplasmic tail binding protein 2)
- SF3B4 (splicing factor 3b subunit 4)
- SF3B3 (splicing factor 3b subunit 3)
- PHF5A (PHD finger protein 5A)
- SF3A1 (splicing factor 3a subunit 1)
- SNRPB2 (small nuclear ribonucleoprotein polypeptide B2)
- SF3B2 (splicing factor 3b subunit 2)
- PRPF31 (pre-mRNA processing factor 31)
- PRPF18 (pre-mRNA processing factor 18)
- LUC7L (LUC7 like)
- PRPF39 (pre-mRNA processing factor 39)
- SNRPE (small nuclear ribonucleoprotein polypeptide E)
- TXNL4A (thioredoxin like 4A)
- SNRPC (small nuclear ribonucleoprotein polypeptide C)
- SNRNP70 (small nuclear ribonucleoprotein U1 subunit 70)
- TXNL4B (thioredoxin like 4B)
- RBMX2 (RNA binding motif protein X-linked 2)
- SNRPD3 (small nuclear ribonucleoprotein D3 polypeptide)
- SNRPA1 (small nuclear ribonucleoprotein polypeptide A')
- SNRPG (small nuclear ribonucleoprotein polypeptide G)
- LUC7L2 (LUC7 like 2, pre-mRNA splicing factor)
- SNRPB (small nuclear ribonucleoprotein polypeptides B and B1)
- SNRPN (small nuclear ribonucleoprotein polypeptide N)
- PRPF40B (pre-mRNA processing factor 40B)
- DDX39B (DExD-box helicase 39B)
- SF3B1 (splicing factor 3b subunit 1)
- LUC7L3 (LUC7 like 3 pre-mRNA splicing factor)
- HTATSF1 (HIV-1 Tat specific factor 1)
- SNRPD1 (small nuclear ribonucleoprotein D1 polypeptide)
- AAR2 (AAR2 splicing factor)
- SNRPD2 (small nuclear ribonucleoprotein D2 polypeptide)
- PRPF8 (pre-mRNA processing factor 8)
- PRPF6 (pre-mRNA processing factor 6)
- TSSC4 (tumor suppressing subtransferable candidate 4)

Gene set: Spliceosomal snRNP Complex (GO:0097525)
